# urinary bladder cancer

Organism: Mus musculus
Source: Alliance of Genome Resources disease annotations
Evidence codes: IEA electronic annotation; TAS traceable author statement

An urinary system cancer that results in malignant growth located in the urinary bladder.

Associated genes (196):
- Akt1: marker via orthology, IEA based on AKT1 (Hsa)
- Alox12: marker via orthology, IEA based on ALOX12 (Hsa)
- Amacr: implicated via orthology, IEA based on AMACR (Hsa)
- Ang: marker via orthology, IEA based on ANG (Hsa)
- Ang2: marker via orthology, IEA based on ANG (Hsa)
- Ang3: marker via orthology, IEA based on ANG (Hsa)
- Ang4: marker via orthology, IEA based on ANG (Hsa)
- Ang5: marker via orthology, IEA based on ANG (Hsa)
- Ang6: marker via orthology, IEA based on ANG (Hsa)
- Apex1: implicated via orthology, IEA based on APEX1 (Hsa)
- Areg: marker via orthology, IEA based on AREG (Hsa)
- Atp5mc2: implicated via orthology, IEA based on ATP5MC2 (Hsa)
- Aurka: marker via orthology, IEA based on AURKA (Hsa)
- Axin1: implicated via orthology, IEA based on AXIN1 (Hsa)
- Bax: marker via orthology, IEA based on BAX (Hsa)
- Bcl2: implicated via orthology, IEA based on BCL2 (Hsa) | marker via orthology, IEA based on BCL2 (Hsa)
- Bcl2l1: marker via orthology, IEA based on BCL2L1 (Hsa)
- Birc5: marker via orthology, IEA based on BIRC5 (Hsa)
- Brca1: implicated via orthology, IEA based on BRCA1 (Hsa)
- Ca9: marker via orthology, IEA based on CA9 (Hsa)
- Casp3: marker via orthology, IEA based on CASP3 (Hsa)
- Casp9 (caspase 9): implicated via orthology, IEA based on CASP9 (Hsa)
- Cav1: marker via orthology, IEA based on CAV1 (Hsa)
- Cbx7: marker via orthology, IEA based on CBX7 (Hsa)
- Ccnd1: marker via orthology, IEA based on CCND1 (Hsa)
- Ccnd3: marker via orthology, IEA based on CCND3 (Hsa)
- Ccne1: marker via orthology, IEA based on CCNE1 (Hsa)
- Ccng1: marker via orthology, IEA based on CCNG1 (Hsa)
- Cd44: marker via orthology, IEA based on CD44 (Hsa)
- Cd82: marker via orthology, IEA based on CD82 (Hsa)
- Cd9: marker via orthology, IEA based on CD9 (Hsa)
- Cdc25a: implicated via orthology, IEA based on CDC25A (Hsa)
- Cdc25b (cell division cycle 25B): marker via orthology, IEA based on CDC25B (Hsa)
- Cdh1: marker via orthology, IEA based on Cdh1 (Rno); IEA based on CDH1 (Hsa)
- Cdh13: implicated via orthology, IEA based on CDH13 (Hsa)
- Cdk1: implicated via orthology, IEA based on CDK1 (Hsa)
- Cdk4: marker via orthology, IEA based on Cdk4 (Rno) | implicated via orthology, IEA based on CDK4 (Hsa)
- Cdkn1b: marker via orthology, IEA based on CDKN1B (Hsa)
- Cdkn2a: marker via orthology, IEA based on CDKN2A (Hsa)
- Cdkn2b: marker via orthology, IEA based on CDKN2A (Hsa) | implicated via orthology, IEA based on CDKN2B (Hsa)
- Chek2: implicated via orthology, IEA based on CHEK2 (Hsa) | marker via orthology, IEA based on Chek2 (Rno)
- Col6a3: marker via orthology, IEA based on COL6A3 (Hsa)
- Comt: marker via orthology, IEA based on COMT (Hsa)
- Ctnna1: marker via orthology, IEA based on CTNNA1 (Hsa)
- Ctnnb1: implicated, TAS (Ctnnb1<tm1Mmt>) PMID:23928991 | marker via orthology, IEA based on CTNNB1 (Hsa)
- Ctsb: marker via orthology, IEA based on CTSB (Hsa)
- Cxcr2: implicated via orthology, IEA based on CXCR2 (Hsa)
- Cyp1a1: marker via orthology, IEA based on CYP1A1 (Hsa)
- Cyp1b1: marker via orthology, IEA based on CYP1B1 (Hsa)
- Cyp2c29: implicated via orthology, IEA based on CYP2C9 (Hsa)
- Cyp2c37: implicated via orthology, IEA based on CYP2C9 (Hsa)
- Cyp2c38: implicated via orthology, IEA based on CYP2C9 (Hsa)
- Cyp2c39: implicated via orthology, IEA based on CYP2C9 (Hsa)
- Cyp2c50: implicated via orthology, IEA based on CYP2C9 (Hsa)
- Dapk1: implicated via orthology, IEA based on DAPK1 (Hsa)
- Dnmt1: marker via orthology, IEA based on DNMT1 (Hsa)
- Dusp1: marker via orthology, IEA based on DUSP1 (Hsa)
- E2f1 (E2F transcription factor 1): marker via orthology, IEA based on E2F1 (Hsa)
- Eef1e1: marker via orthology, IEA based on EEF1E1 (Hsa)
- Egfr: marker via orthology, IEA based on EGFR (Hsa)
- Eno2: marker via orthology, IEA based on ENO2 (Hsa)
- Ephx1: implicated via orthology, IEA based on EPHX1 (Hsa)
- Erbb2: marker via orthology, IEA based on ERBB2 (Hsa) | implicated via orthology, IEA based on ERBB2 (Hsa)
- Erbb3: marker via orthology, IEA based on ERBB3 (Hsa)
- Erbb4: marker via orthology, IEA based on ERBB4 (Hsa)
- Ercc2: implicated via orthology, IEA based on ERCC2 (Hsa)
- Esr2: marker via orthology, IEA based on ESR2 (Hsa)
- Ezh2: marker via orthology, IEA based on EZH2 (Hsa)
- F2: marker via orthology, IEA based on F2 (Hsa)
- Fanca: implicated via orthology, IEA based on FANCA (Hsa)
- Fas: implicated via orthology, IEA based on FAS (Hsa)
- Fasl (Fas ligand): implicated via orthology, IEA based on FASLG (Hsa)
- Fgf1 (fibroblast growth factor 1): implicated via orthology, IEA based on FGF1 (Hsa)
- Fgf2: implicated via orthology, IEA based on FGF2 (Hsa)
- Fgfr2: implicated via orthology, IEA based on FGFR2 (Hsa)
- Fgfr3: implicated via orthology, IEA based on FGFR3 (Hsa)
- Fhit: implicated via orthology, IEA based on FHIT (Hsa)
- Fn1: marker via orthology, IEA based on FN1 (Hsa)
- Gm5849: marker via orthology, IEA based on S100A9 (Hsa), S100a9 (Rno)
- Gstm1: implicated via orthology, IEA based on GSTM1 (Hsa)
- Gstm2: implicated via orthology, IEA based on GSTM1 (Hsa)
- Gstm3: implicated via orthology, IEA based on GSTM1 (Hsa)
- Gstm6: implicated via orthology, IEA based on GSTM1 (Hsa)
- Gstp1: marker via orthology, IEA based on Gstp1 (Rno) | implicated via orthology, IEA based on GSTP1 (Hsa)
- Gstp2: implicated via orthology, IEA based on GSTP1 (Hsa) | marker via orthology, IEA based on Gstp1 (Rno)
- Gstp3: implicated via orthology, IEA based on GSTP1 (Hsa)
- Gstt1: implicated via orthology, IEA based on GSTT1 (Hsa)
- H19: implicated via orthology, IEA based on H19 (Hsa)
- Hk1: implicated via orthology, IEA based on Hk1 (Rno)
- Hmbs: marker via orthology, IEA based on HMBS (Hsa)
- Hras (Hras proto-oncogene, GTPase): marker via orthology, IEA based on HRAS (Hsa) | implicated via orthology, IEA based on HRAS (Hsa)
- Hspa1a: implicated via orthology, IEA based on HSPA1A (Hsa)
- Icam1: marker via orthology, IEA based on ICAM1 (Hsa)
- Ifng: marker via orthology, IEA based on IFNG (Hsa)
- Igfbp3: marker via orthology, IEA based on IGFBP3 (Hsa)
- Il1b: marker via orthology, IEA based on IL1B (Hsa)
- Il1rn: implicated via orthology, IEA based on IL1RN (Hsa)
- Il2 (interleukin 2): implicated via orthology, IEA based on IL2 (Hsa)
- Jup: marker via orthology, IEA based on JUP (Hsa)
- Kdm4a: marker via orthology, IEA based on KDM4A (Hsa)
- Kdm4b: marker via orthology, IEA based on KDM4B (Hsa)
- Kdm5b: marker via orthology, IEA based on KDM5B (Hsa)
- Kdr: implicated via orthology, IEA based on KDR (Hsa) | marker via orthology, IEA based on KDR (Hsa)
- Kiss1: marker via orthology, IEA based on KISS1 (Hsa)
- Kit: marker via orthology, IEA based on KIT (Hsa)
- Kras: implicated via orthology, IEA based on KRAS (Hsa)
- Krt5 (keratin 5): marker via orthology, IEA based on Krt5 (Rno)
- Map2k4: implicated via orthology, IEA based on MAP2K4 (Hsa)
- Mdm2: marker via orthology, IEA based on MDM2 (Hsa)
- Mgmt: implicated via orthology, IEA based on MGMT (Hsa)
- Mir152 (microRNA 152): marker via orthology, IEA based on MIR152 (Hsa)
- Mir494: implicated via orthology, IEA based on MIR494 (Hsa)
- Mki67 (antigen identified by monoclonal antibody Ki 67): marker via orthology, IEA based on Mki67 (Rno)
- Mlh1: marker via orthology, IEA based on MLH1 (Hsa)
- Mmp13: marker via orthology, IEA based on MMP13 (Hsa)
- Mmp1a: implicated via orthology, IEA based on MMP1 (Hsa) | marker via orthology, IEA based on MMP1 (Hsa)
- Mmp1b: marker via orthology, IEA based on MMP1 (Hsa) | implicated via orthology, IEA based on MMP1 (Hsa)
- Mmp2: marker via orthology, IEA based on MMP2 (Hsa)
- Mmp9: marker via orthology, IEA based on MMP9 (Hsa)
- Mre11a (MRE11A homolog A, double strand break repair nuclease): implicated via orthology, IEA based on MRE11 (Hsa)
- Msh2: implicated via orthology, IEA based on MSH2 (Hsa) | marker via orthology, IEA based on MSH2 (Hsa)
- Msh6: marker via orthology, IEA based on MSH6 (Hsa)
- mt-Atp8: implicated via orthology, IEA based on MT-ATP8 (Hsa)
- mt-Cytb: implicated via orthology, IEA based on MT-CYB (Hsa)
- mt-Nd2: implicated via orthology, IEA based on MT-ND2 (Hsa)
- Mthfr: implicated via orthology, IEA based on MTHFR (Hsa)
- Mtr: implicated via orthology, IEA based on MTR (Hsa)
- Muc1: marker via orthology, IEA based on MUC1 (Hsa)
- Muc5b (mucin 5, subtype B, tracheobronchial): implicated via orthology, IEA based on MUC5B (Hsa)
- Myc: implicated via orthology, IEA based on MYC (Hsa) | marker via orthology, IEA based on MYC (Hsa)
- Nat1: implicated via orthology, IEA based on NAT2 (Hsa)
- Nat2: implicated via orthology, IEA based on NAT2 (Hsa)
- Nat3: implicated via orthology, IEA based on NAT2 (Hsa)
- Ncstn (nicastrin): implicated, TAS (Ncstn<tm1.1Akli>) PMID:25194568
- Nme1 (NME/NM23 nucleoside diphosphate kinase 1): marker via orthology, IEA based on NME1 (Hsa)
- Nme2: marker via orthology, IEA based on NME2 (Hsa)
- Nos3: marker via orthology, IEA based on NOS3 (Hsa)
- Nqo1: implicated via orthology, IEA based on Nqo1 (Rno)
- Phb1: marker via orthology, IEA based on Phb1 (Rno)
- Plau: marker via orthology, IEA based on PLAU (Hsa) | implicated via orthology, IEA based on PLAU (Hsa), Plau (Rno)
- Plk1: marker via orthology, IEA based on PLK1 (Hsa) | implicated via orthology, IEA based on PLK1 (Hsa)
- Pmf1: implicated via orthology, IEA based on PMF1 (Hsa)
- Pms2: implicated via orthology, IEA based on PMS2 (Hsa)
- Pparg (peroxisome proliferator activated receptor gamma): marker via orthology, IEA based on Pparg (Rno)
- Prkca: marker via orthology, IEA based on PRKCA (Hsa)
- Pten (phosphatase and tensin homolog): implicated, TAS (Pten<tm2Mak>) PMID:16951148 | marker via orthology, IEA based on PTEN (Hsa) | implicated via orthology, IEA based on PTEN (Hsa)
- Ptgs2: marker via orthology, IEA based on PTGS2 (Hsa) | implicated via orthology, IEA based on PTGS2 (Hsa)
- Ralbp1: marker via orthology, IEA based on RALBP1 (Hsa)
- Rassf1: implicated via orthology, IEA based on RASSF1 (Hsa)
- Rb1: marker via orthology, IEA based on RB1 (Hsa) | implicated via orthology, IEA based on RB1 (Hsa)
- Rela: marker via orthology, IEA based on RELA (Hsa)
- Retn: marker via orthology, IEA based on RETN (Hsa)
- Rhoa (ras homolog family member A): marker via orthology, IEA based on RHOA (Hsa)
- Rras: implicated via orthology, IEA based on RAS1 (Sce)
- Rras2 (RAS oncogene related 2): implicated via orthology, IEA based on RAS1 (Sce)
- Rrm2: marker via orthology, IEA based on RRM2 (Hsa), Rrm2 (Rno)
- Runx3: implicated via orthology, IEA based on RUNX3 (Hsa)
- S100a8: marker via orthology, IEA based on S100A8 (Hsa), S100a8 (Rno)
- S100a9 (S100 calcium binding protein A9 (calgranulin B)): marker via orthology, IEA based on S100A9 (Hsa), S100a9 (Rno)
- S100b: marker via orthology, IEA based on S100B (Hsa), S100b (Rno)
- Serpine1: implicated via orthology, IEA based on SERPINE1 (Hsa)
- Sfn: marker via orthology, IEA based on SFN (Hsa)
- Slc11a1: implicated via orthology, IEA based on SLC11A1 (Hsa)
- Smad4: marker via orthology, IEA based on SMAD4 (Hsa)
- Socs1 (suppressor of cytokine signaling 1): implicated via orthology, IEA based on SOCS1 (Hsa)
- Sod2: marker via orthology, IEA based on SOD2 (Hsa)
- Sox4: implicated via orthology, IEA based on SOX4 (Hsa)
- Sparc: marker via orthology, IEA based on SPARC (Hsa)
- Spink1: marker via orthology, IEA based on SPINK1 (Hsa)
- Spp1: marker via orthology, IEA based on SPP1 (Hsa)
- Srsf9: marker via orthology, IEA based on SRSF9 (Hsa)
- Sult1a1: implicated via orthology, IEA based on SULT1A1 (Hsa)
- Tert: implicated via orthology, IEA based on TERT (Hsa)
- Tff1: marker via orthology, IEA based on TFF1 (Hsa)
- Tgfbr1: implicated via orthology, IEA based on TGFBR1 (Hsa)
- Thbs1: marker via orthology, IEA based on THBS1 (Hsa)
- Timp2: marker via orthology, IEA based on TIMP2 (Hsa)
- Timp3: implicated via orthology, IEA based on TIMP3 (Hsa)
- Tlr2: implicated via orthology, IEA based on TLR2 (Hsa)
- Tnfrsf10b: implicated via orthology, IEA based on TNFRSF10A (Hsa)
- Top2a: marker via orthology, IEA based on TOP2A (Hsa)
- Trim29: implicated via orthology, IEA based on TRIM29 (Hsa)
- Trp53: marker via orthology, IEA based on TP53 (Hsa)
- Trp63: marker via orthology, IEA based on TP63 (Hsa)
- Trp73: marker via orthology, IEA based on TP73 (Hsa)
- Tymp: marker via orthology, IEA based on TYMP (Hsa)
- Tyms: implicated via orthology, IEA based on Tyms (Rno)
- Ube2i: marker via orthology, IEA based on UBE2I (Hsa)
- Vegfa: marker via orthology, IEA based on VEGFA (Hsa)
- Vegfc: marker via orthology, IEA based on VEGFC (Hsa)
- Vegfd: marker via orthology, IEA based on VEGFD (Hsa)
- Vhl: marker via orthology, IEA based on Vhl (Rno)
- Wif1: implicated via orthology, IEA based on WIF1 (Hsa)
- Wnt7b: marker via orthology, IEA based on WNT7B (Hsa)
- Xdh: implicated via orthology, IEA based on XDH (Hsa)
- Xrcc1: implicated via orthology, IEA based on XRCC1 (Hsa)

Further genes annotated to more specific terms (4):
Actl7a, Ca2, Kdm6a, Sf3b1

Identifier: DOID:11054
Synonyms: bladder cancer; bladder cancers; cancer of bladder; cancer of the bladder; malignant tumor of urinary bladder; tumor of the bladder
Parent terms: is a urinary system cancer; is a Urinary Bladder Neoplasm
Child terms with annotated genes: bladder carcinoma (7)
